cfa-miR-181b
Canis lupus familiaris, miRDB v6.0

Method: targets predicted by MirTarget, scored from 50 to 100; a score above 80 is most likely real

Predicted targets, score 80 to 90 (146):
- ABHD18 (abhydrolase domain containing 18)
- ADCY9 (adenylate cyclase 9)
- ADGRB3 (adhesion G protein-coupled receptor B3)
- AFG3L2 (AFG3 like matrix AAA peptidase subunit 2)
- AFTPH (aftiphilin)
- AP1G1 (adaptor related protein complex 1 subunit gamma 1)
- ARSD (arylsulfatase D)
- ATMIN (ATM interactor)
- ATP2B2 (ATPase plasma membrane Ca2+ transporting 2)
- B3GNT5 (UDP-GlcNAc:betaGal beta-1,3-N-acetylglucosaminyltransferase 5)
- B4GALT1 (beta-1,4-galactosyltransferase 1)
- B4GALT4 (beta-1,4-galactosyltransferase 4)
- BCL2L11 (BCL2 like 11)
- BCL2L13 (BCL2 like 13)
- BHLHE40 (basic helix-loop-helix family member e40)
- BTBD3 (BTB domain containing 3)
- C37H2orf69 (chromosome 37 C2orf69 homolog)
- CA8 (carbonic anhydrase 8)
- CAPRIN1 (cell cycle associated protein 1)
- CBLB (Cbl proto-oncogene B)
- CDC42BPA (CDC42 binding protein kinase alpha)
- CDON (cell adhesion associated, oncogene regulated)
- CHKA (choline kinase alpha)
- CHMP1B (charged multivesicular body protein 1B)
- CLASP1 (cytoplasmic linker associated protein 1)
- CLOCK (clock circadian regulator)
- CNR1 (cannabinoid receptor 1)
- CNTNAP4 (contactin associated protein family member 4)
- COPS2 (COP9 signalosome subunit 2)
- CPD (carboxypeptidase D)
- CRIM1 (cysteine rich transmembrane BMP regulator 1)
- CYSLTR1 (cysteinyl leukotriene receptor 1)
- DCK (deoxycytidine kinase)
- DHX57 (DExH-box helicase 57)
- DLG2 (discs large MAGUK scaffold protein 2)
- DMXL2 (Dmx like 2)
- DNASE1L3 (deoxyribonuclease 1L3)
- DSC1 (desmocollin 1)
- ESM1 (endothelial cell specific molecule 1)
- EXOC6 (exocyst complex component 6)
- FBXO33 (F-box protein 33)
- FBXO34 (F-box protein 34)
- FSD1L (fibronectin type III and SPRY domain containing 1 like)
- GLCE (glucuronic acid epimerase)
- GOLGA1 (golgin A1)
- GPD1L (glycerol-3-phosphate dehydrogenase 1 like)
- GSTCD (glutathione S-transferase C-terminal domain containing)
- HIC2 (HIC ZBTB transcriptional repressor 2)
- HOXA1 (homeobox A1)
- ITGB8 (integrin subunit beta 8)
- JAK2 (Janus kinase 2)
- KIAA1210 (KIAA1210)
- KLF6 (KLF transcription factor 6)
- KLHL29 (kelch like family member 29)
- KLRG1 (killer cell lectin like receptor G1)
- KPNA1 (karyopherin subunit alpha 1)
- KPNB1 (karyopherin subunit beta 1)
- LAMP2 (lysosomal associated membrane protein 2)
- LHX9 (LIM homeobox 9)
- LMO1 (LIM domain only 1)
- LOC100682968 (zinc finger protein 420)
- LOC100686484 (zinc finger protein 77)
- LOC100688940 (protein BEX1-like)
- LOC479185 (zinc finger protein 25)
- LOC480491 (GTP:AMP phosphotransferase AK3, mitochondrial)
- LOC481675 (zinc finger protein OZF)
- LOC484341 (zinc finger protein 268-like)
- LOC484933 (zinc finger protein 791)
- LOC485143 (tripartite motif-containing protein 64)
- LRBA (LPS responsive beige-like anchor protein)
- LRRN1 (leucine rich repeat neuronal 1)
- LSM8 (LSM8 homolog, U6 small nuclear RNA associated)
- MAMDC2 (MAM domain containing 2)
- MB21D2 (Mab-21 domain containing 2)
- MBOAT1 (membrane bound O-acyltransferase domain containing 1)
- MED25 (mediator complex subunit 25)
- MED8 (mediator complex subunit 8)
- METAP1 (methionyl aminopeptidase 1)
- MFSD6 (major facilitator superfamily domain containing 6)
- MIER3 (MIER family member 3)
- MYBPC1 (myosin binding protein C1)
- NCOA2 (nuclear receptor coactivator 2)
- NELFA (negative elongation factor complex member A)
- NIPAL4 (NIPA like domain containing 4)
- NMNAT3 (nicotinamide nucleotide adenylyltransferase 3)
- NTMT2 (N-terminal Xaa-Pro-Lys N-methyltransferase 2)
- NWD2 (NACHT and WD repeat domain containing 2)
- OPA1 (OPA1 mitochondrial dynamin like GTPase)
- OTOGL (otogelin like)
- OTUD4 (OTU deubiquitinase 4)
- PDXDC1 (pyridoxal dependent decarboxylase domain containing 1)
- PEAK1 (pseudopodium enriched atypical kinase 1)
- PHACTR4 (phosphatase and actin regulator 4)
- PHTF2 (putative homeodomain transcription factor 2)
- PKNOX2 (PBX/knotted 1 homeobox 2)
- PLCL2 (phospholipase C like 2)
- PLCXD2 (phosphatidylinositol specific phospholipase C X domain containing 2)
- PNISR (PNN interacting serine and arginine rich protein)
- POLQ (DNA polymerase theta)
- POLR3B (RNA polymerase III subunit B)
- PPP3R1 (protein phosphatase 3 regulatory subunit B, alpha)
- PRRC2C (proline rich coiled-coil 2C)
- RAB11FIP2 (RAB11 family interacting protein 2)
- RAD21 (RAD21 cohesin complex component)
- RBM26 (RNA binding motif protein 26)
- REPS2 (RALBP1 associated Eps domain containing 2)
- RIN2 (Ras and Rab interactor 2)
- RNF145 (ring finger protein 145)
- RNF169 (ring finger protein 169)
- RNF20 (ring finger protein 20)
- RPS6KB1 (ribosomal protein S6 kinase B1)
- RUFY3 (RUN and FYVE domain containing 3)
- SCEL (sciellin)
- SEC24A (SEC24 homolog A, COPII coat complex component)
- SEC24C (SEC24 homolog C, COPII coat complex component)
- SELENOF (selenoprotein F)
- SERPINB10 (serpin family B member 10)
- SFMBT1 (Scm like with four mbt domains 1)
- SLC35F3 (solute carrier family 35 member F3)
- SNAP25 (synaptosome associated protein 25)
- SNX31 (sorting nexin 31)
- SOWAHA (sosondowah ankyrin repeat domain family member A)
- SPTLC1 (serine palmitoyltransferase long chain base subunit 1)
- SRP9 (signal recognition particle 9)
- ST8SIA4 (ST8 alpha-N-acetyl-neuraminide alpha-2,8-sialyltransferase 4)
- TAB3 (TGF-beta activated kinase 1 (MAP3K7) binding protein 3)
- TBPL1 (TATA-box binding protein like 1)
- TCERG1 (transcription elongation regulator 1)
- THRB (thyroid hormone receptor beta)
- TNFRSF11B (TNF receptor superfamily member 11b)
- TOM1L1 (target of myb1 like 1 membrane trafficking protein)
- TSC22D2 (TSC22 domain family member 2)
- UBE2D3 (ubiquitin conjugating enzyme E2 D3)
- UBXN7 (UBX domain protein 7)
- USP42 (ubiquitin specific peptidase 42)
- VANGL1 (VANGL planar cell polarity protein 1)
- VPS26A (VPS26, retromer complex component A)
- WSB1 (WD repeat and SOCS box containing 1)
- XRRA1 (X-ray radiation resistance associated 1)
- ZBTB4 (zinc finger and BTB domain containing 4)
- ZBTB41 (zinc finger and BTB domain containing 41)
- ZDHHC7 (zinc finger DHHC-type palmitoyltransferase 7)
- ZFAND5 (zinc finger AN1-type containing 5)
- ZFP36L1 (ZFP36 ring finger protein like 1)
- ZKSCAN5 (zinc finger with KRAB and SCAN domains 5)
- ZNF655 (zinc finger protein 655)

Predicted targets, score 90 to 100 (79):
- ABI3BP (ABI family member 3 binding protein)
- ANAPC16 (anaphase promoting complex subunit 16)
- ATP2B1 (ATPase plasma membrane Ca2+ transporting 1)
- BAZ2B (bromodomain adjacent to zinc finger domain 2B)
- BCLAF1 (BCL2 associated transcription factor 1)
- C2CD5 (C2 calcium dependent domain containing 5)
- CBX7 (chromobox 7)
- CDYL (chromodomain Y like)
- CEP20 (centrosomal protein 20)
- CHIC1 (cysteine rich hydrophobic domain 1)
- CLVS1 (clavesin 1)
- CREBRF (CREB3 regulatory factor)
- DCBLD2 (discoidin, CUB and LCCL domain containing 2)
- DDX3X (DEAD-box helicase 3 X-linked)
- DEPTOR (DEP domain containing MTOR interacting protein)
- DNAJC13 (DnaJ heat shock protein family (Hsp40) member C13)
- EEF1E1 (eukaryotic translation elongation factor 1 epsilon 1)
- EPC2 (enhancer of polycomb homolog 2)
- GBE1 (1,4-alpha-glucan branching enzyme 1)
- GSKIP (GSK3B interacting protein)
- HAO1 (hydroxyacid oxidase 1)
- HIPK3 (homeodomain interacting protein kinase 3)
- HSP90B1 (heat shock protein 90 beta family member 1)
- HYCC2 (hyccin PI4KA lipid kinase complex subunit 2)
- IPO8 (importin 8)
- ITSN2 (intersectin 2)
- KIF3B (kinesin family member 3B)
- KLF15 (KLF transcription factor 15)
- KLHL42 (kelch like family member 42)
- LARP4 (La ribonucleoprotein 4)
- LOC111089960 (protocadherin alpha-7)
- LOC119863909 (protocadherin alpha 13)
- LOC119863934 (protocadherin alpha-12-like)
- LOX (lysyl oxidase)
- MIDEAS (mitotic deacetylase associated SANT domain protein)
- NEK7 (NIMA related kinase 7)
- NEXMIF (neurite extension and migration factor)
- NLN (neurolysin)
- NOTCH2 (notch receptor 2)
- NOVA1 (NOVA alternative splicing regulator 1)
- NUS1 (NUS1 dehydrodolichyl diphosphate synthase subunit)
- OSBPL3 (oxysterol binding protein like 3)
- OSBPL8 (oxysterol binding protein like 8)
- PALS1 (protein associated with LIN7 1, MAGUK p55 family member)
- PAX5 (paired box 5)
- PITPNB (phosphatidylinositol transfer protein beta)
- PPFIA1 (PTPRF interacting protein alpha 1)
- PROX1 (prospero homeobox 1)
- PRTG (protogenin)
- RAD21L1 (RAD21 cohesin complex component like 1)
- RALGAPB (Ral GTPase activating protein non-catalytic subunit beta)
- RBBP7 (RB binding protein 7, chromatin remodeling factor)
- RLF (RLF zinc finger)
- RNMT (RNA guanine-7 methyltransferase)
- SAMHD1 (SAM and HD domain containing deoxynucleoside triphosphate triphosphohydrolase 1)
- SEMA4G (semaphorin 4G)
- SESN3 (sestrin 3)
- SGPP1 (sphingosine-1-phosphate phosphatase 1)
- SIM1 (SIM bHLH transcription factor 1)
- SIPA1L2 (signal induced proliferation associated 1 like 2)
- SLAIN2 (SLAIN motif family member 2)
- SLC25A37 (solute carrier family 25 member 37)
- SLC4A10 (solute carrier family 4 member 10)
- SLITRK1 (SLIT and NTRK like family member 1)
- SPIRE1 (spire type actin nucleation factor 1)
- SPRY4 (sprouty RTK signaling antagonist 4)
- SRSF7 (serine and arginine rich splicing factor 7)
- SYT16 (synaptotagmin 16)
- TMEM94 (transmembrane protein 94)
- TTC39B (tetratricopeptide repeat domain 39B)
- USP33 (ubiquitin specific peptidase 33)
- WDR82 (WD repeat domain 82)
- XPO7 (exportin 7)
- YIPF6 (Yip1 domain family member 6)
- ZBTB43 (zinc finger and BTB domain containing 43)
- ZFP36L2 (ZFP36 ring finger protein like 2)
- ZIC3 (Zic family member 3)
- ZNF454 (zinc finger protein 454)
- ZNF800 (zinc finger protein 800)

Transcript models since retired from RefSeq, score 80 or more (426):
XM_003432014 XM_003432483 XM_003432745 XM_003432964 XM_003435000 XM_003435479 XM_003435528 XM_003435590 XM_003639531 XM_005615259 XM_005615530 XM_005615929 XM_005617187 XM_005617188 XM_005617189 XM_005617190 XM_005617191 XM_005617325 XM_005617404 XM_005617705 XM_005618049 XM_005618050 XM_005618051 XM_005618052 XM_005618053
XM_005618057 XM_005618058 XM_005618654 XM_005618773 XM_005618816 XM_005619039 XM_005619519 XM_005619520 XM_005619521 XM_005619522 XM_005619523 XM_005619524 XM_005619598 XM_005620305 XM_005621031 XM_005621032 XM_005621117 XM_005621118 XM_005621856 XM_005621857 XM_005621858 XM_005621897 XM_005621996 XM_005621998 XM_005621999
XM_005622295 XM_005622532 XM_005622620 XM_005622625 XM_005622971 XM_005623010 XM_005623424 XM_005623518 XM_005623774 XM_005624697 XM_005625370 XM_005625371 XM_005626930 XM_005626932 XM_005627008 XM_005627009 XM_005627663 XM_005627992 XM_005628606 XM_005628641 XM_005628642 XM_005628655 XM_005628656 XM_005628821 XM_005628822
XM_005629168 XM_005629169 XM_005629173 XM_005629180 XM_005629310 XM_005629372 XM_005629425 XM_005630010 XM_005630310 XM_005630329 XM_005630424 XM_005630426 XM_005630995 XM_005630996 XM_005631704 XM_005631982 XM_005632058 XM_005632159 XM_005632162 XM_005632163 XM_005632338 XM_005632339 XM_005632425 XM_005632426 XM_005632428
XM_005632429 XM_005633416 XM_005633417 XM_005633418 XM_005633419 XM_005633420 XM_005633422 XM_005633423 XM_005633505 XM_005633506 XM_005634019 XM_005634283 XM_005634723 XM_005634725 XM_005634726 XM_005635021 XM_005635049 XM_005635051 XM_005635052 XM_005635053 XM_005635054 XM_005635055 XM_005636171 XM_005636534 XM_005636535
XM_005636537 XM_005636618 XM_005636636 XM_005636637 XM_005637005 XM_005637389 XM_005637392 XM_005637407 XM_005637543 XM_005638136 XM_005638137 XM_005638154 XM_005638474 XM_005638541 XM_005638644 XM_005638646 XM_005638648 XM_005638649 XM_005638651 XM_005638652 XM_005638653 XM_005639043 XM_005639044 XM_005639045 XM_005639046
XM_005639405 XM_005639406 XM_005639408 XM_005639409 XM_005639410 XM_005639411 XM_005639412 XM_005639413 XM_005639414 XM_005639415 XM_005639416 XM_005639417 XM_005639418 XM_005639419 XM_005639439 XM_005639441 XM_005639575 XM_005639759 XM_005640065 XM_005640209 XM_005640216 XM_005640396 XM_005640714 XM_005641148 XM_005641187
XM_005641188 XM_005641189 XM_005641191 XM_005641432 XM_005641507 XM_014106296 XM_014106297 XM_014106298 XM_014106367 XM_014106368 XM_014106369 XM_014106375 XM_014106376 XM_014106568 XM_014106579 XM_014106586 XM_014106587 XM_014106588 XM_014106589 XM_014106590 XM_014106719 XM_014106943 XM_014107070 XM_014107071 XM_014107348
XM_014107721 XM_014107724 XM_014107725 XM_014107730 XM_014107731 XM_014107732 XM_014107734 XM_014107738 XM_014107950 XM_014108110 XM_014108525 XM_014108745 XM_014108761 XM_014109189 XM_014109221 XM_014109223 XM_014109224 XM_014109225 XM_014109231 XM_014109232 XM_014109233 XM_014109378 XM_014109410 XM_014109411 XM_014109771
XM_014109773 XM_014109774 XM_014109885 XM_014110087 XM_014110094 XM_014110095 XM_014110096 XM_014110097 XM_014110098 XM_014110099 XM_014110100 XM_014110101 XM_014110102 XM_014110103 XM_014110104 XM_014110105 XM_014110106 XM_014110107 XM_014110108 XM_014110243 XM_014110283 XM_014110450 XM_014110453 XM_014110455 XM_014110635
XM_014110706 XM_014110749 XM_014110751 XM_014110752 XM_014110753 XM_014110754 XM_014110755 XM_014110756 XM_014110757 XM_014110758 XM_014110759 XM_014110904 XM_014110916 XM_014110950 XM_014110951 XM_014111039 XM_014111041 XM_014111042 XM_014111060 XM_014111065 XM_014111077 XM_014111078 XM_014111596 XM_014111644 XM_014111645
XM_014111703 XM_014111720 XM_014111721 XM_014111722 XM_014111847 XM_014111856 XM_014111857 XM_014111987 XM_014111988 XM_014111989 XM_014111991 XM_014111992 XM_014111993 XM_014112077 XM_014112132 XM_014112134 XM_014112144 XM_014112147 XM_014112149 XM_014112153 XM_014112155 XM_014112707 XM_014112716 XM_014112735 XM_014112744
XM_014112830 XM_014112833 XM_014112907 XM_014113199 XM_014113306 XM_014113307 XM_014113315 XM_014113316 XM_014113317 XM_014114203 XM_014114204 XM_014114205 XM_014114206 XM_014114207 XM_014114251 XM_014114867 XM_014114868 XM_014114985 XM_014115478 XM_014115502 XM_014115525 XM_014115526 XM_014115528 XM_014115529 XM_014115530
XM_014115625 XM_014115955 XM_014116148 XM_014116296 XM_014116297 XM_014116671 XM_014116720 XM_014116864 XM_014117069 XM_014117114 XM_014117117 XM_014117387 XM_014117575 XM_014117612 XM_014117613 XM_014117619 XM_014117773 XM_014117832 XM_014117898 XM_014117926 XM_014117998 XM_014118014 XM_014118015 XM_014118118 XM_014118119
XM_014118170 XM_014118601 XM_014118809 XM_014118810 XM_014118812 XM_014119017 XM_014119018 XM_014119019 XM_014119119 XM_014119142 XM_014119274 XM_014119361 XM_014119365 XM_014119366 XM_014119368 XM_014119427 XM_014119572 XM_014119573 XM_014119576 XM_014119578 XM_014119810 XM_014119990 XM_014120280 XM_014120281 XM_014120519
XM_014120520 XM_014121095 XM_014121096 XM_014121097 XM_014121269 XM_014121400 XM_014121457 XM_014121566 XM_014121567 XM_014122112 XM_014122399 XM_014122526 XM_014122527 XM_014122532 XM_014122534 XM_014122535 XM_014122810 XM_531937 XM_532635 XM_534311 XM_535225 XM_535270 XM_535289 XM_535503 XM_536535
XM_537352 XM_538412 XM_538441 XM_538509 XM_539006 XM_540138 XM_540941 XM_542729 XM_543973 XM_544931 XM_545071 XM_545499 XM_545567 XM_546000 XM_546261 XM_547151 XM_547259 XM_548891 XM_844427 XM_844506 XM_845564 XM_847511 XM_849133 XM_849396 XM_851068
XM_851357
